Acvr2a
Mus musculus, miEAA, miRTarBase mature

microRNAs (10):
mmu-miR-181a-5p mmu-miR-29b-3p mmu-miR-466p-3p mmu-miR-466c-3p mmu-miR-503-5p mmu-miR-5098 mmu-miR-466o-3p mmu-miR-466b-3p mmu-miR-1b-5p mmu-miR-466m-3p
